Organism: Homo sapiens
Source: Enrichr library PFOCR Pathways 2023
Set type: genes read from a pathway figure of a published paper
Resource: https://pfocr.wikipathways.org/

Genes (9):
- GRB2 (growth factor receptor bound protein 2)
- IL3 (interleukin 3)
- LYN (LYN proto-oncogene, Src family tyrosine kinase)
- GAB2 (GRB2 associated binding protein 2)
- FYN (FYN proto-oncogene, Src family tyrosine kinase)
- SYK (spleen associated tyrosine kinase)
- BTK (Bruton tyrosine kinase)
- TYK2 (tyrosine kinase 2)
- SRC (SRC proto-oncogene, non-receptor tyrosine kinase)

Gene list: PMC2727709 F1
Study: PMC2727709
